negative regulation of Ras protein signal transduction
Rattus norvegicus, Gene Ontology annotations

Any process that stops, prevents, or reduces the frequency, rate or extent of Ras protein signal transduction.

Identifier: GO:0046580
Synonyms: down regulation of Ras protein signal transduction; down-regulation of Ras protein signal transduction; downregulation of Ras protein signal transduction
Parent terms: is a regulation of Ras protein signal transduction; is a negative regulation of small GTPase mediated signal transduction
Regulates: negatively regulates Ras protein signal transduction
Aspect: biological process
Evidence codes: IBA biological aspect of ancestor; IDA direct assay; IEA electronic annotation; ISO sequence orthology; ISS sequence or structural similarity

Genes annotated directly (11):
- Dab2ip (DAB2 interacting protein): involved in, IDA PMID:11812785; IEA; ISO
- Ephb2 (Eph receptor B2): involved in, IEA; ISO
- Fbp1 (fructose-bisphosphatase 1): involved in, ISS; IEA; ISO
- Lztr1 (leucine zipper like post translational regulator 1): involved in, IEA; ISO
- Ppp2cb (protein phosphatase 2 catalytic subunit beta): involved in, IDA PMID:11884620
- Spry1 (sprouty RTK signaling antagonist 1): acts upstream of or within, ISO | involved in, IBA
- Spry3 (sprouty RTK signaling antagonist 3): involved in, IBA
- Spry4 (sprouty RTK signaling antagonist 4): involved in, IBA
- Stambp (Stam binding protein): involved in, IBA; ISO
- Syngap1 (synaptic Ras GTPase activating protein 1): involved in, IDA PMID:21382555; IEA
- Timp2 (TIMP metallopeptidase inhibitor 2): involved in, IDA PMID:15901773

Genes annotated directly: involved in, ISO (7):
- Tnk1 (tyrosine kinase, non-receptor, 1)
- Nup62 (nucleoporin 62)
- Wnt4 (Wnt family member 4)
- Mapkap1 (MAPK associated protein 1)
- Tgfb2 (transforming growth factor, beta 2)
- Rasal3 (RAS protein activator like 3)
- Mfn2 (mitofusin 2)

Genes annotated directly: acts upstream of or within, ISO (5):
Spry2 Dgkz Nf1 Trim67 Rabgef1

Genes annotated directly: involved in, IEA (5):
- Rasa3 (RAS p21 protein activator 3)
- Rasal2 (RAS protein activator like 2)
- Rasal1 (RAS protein activator like 1)
- Rasa2 (RAS p21 protein activator 2)
- Rasa4 (RAS p21 protein activator 4)
